lysosome
Homo sapiens, Harmonizome dataset GO Cellular Component Annotations 2023

A small lytic vacuole that has cell cycle-independent morphology and is found in most animal cells and that contains a variety of hydrolases, most of which have their maximal activities in the pH range 5-6. The contained enzymes display latency if properly isolated. About 40 different lysosomal hydrolases are known and lysosomes have a great variety of morphologies and functions. (Gene Ontology, GO_0005764)

Link: http://amigo.geneontology.org/amigo/term/GO:0005764
Set type: cellular component
Association: gene-cellular component associations from curated gene annotations
Measurement: association by literature curation

Genes (504):
NRG1, ABCD4, ACP3, LARS1, TMEM59, TINAG, AP1M2, RHEBP1, PSAP, IDS, VPS26A, CALCRL, SPPL2C, AP1B1, SLC39A8, UBXN6, TLR9, CST7, LRRC8E, CTSF, HLA-DRB1, PCSK9, SDC2, GPLD1, HGS,
MYL11, CLCN6, UNC13D, LAMTOR5, HLA-DRB3, WDR41, RAMP3, ARRB1, CTSB, RILP, ADRB2, PRELP, HLA-F, HPS4, SIDT2, CBLIF, MANBA, CTSG, RAB7B, MPO, LNPEP, GBA1, IFI30, ATP10B, SPPL2A,
CLTC, ABHD6, STS, CD164, MYL1, GPR137, FNIP1, MFSD12, OCIAD1, HYAL1, MIOS, PIP4P2, DTX3L, TIAL1, SMPD1, VLDLR, WDR59, ECE1, GOPC, TM6SF1, MCOLN3, LRRC8A, RFFL, RAB7A, EPG5,
LYN, SLC36A1, GPR143, RDH14, ATP6V0B, BLOC1S1, CTSW, CSF3, LAMP1, ATP11A, SDC1, CXCR2, ATP6V0A2, CHMP5, TLR7, HLA-DMA, VPS35, ATP6V0D2, CHMP4C, CHID1, GUSB, HGSNAT, GZMB, STK11IP, SCARB1,
ATP6V0A4, LRRK2, CD1D, LRP1, ATP6V0A1, RRAGD, LDLR, SLC12A4, PRSS16, VAMP4, DEPDC5, BCL10, LAPTM4A, AP5M1, CD63, GPC3, TYR, OCIAD2, CTSS, TXNDC5, CRHBP, RAB27A, GPR137C, MTOR, SORT1,
LAPTM4B, SLC17A5, SPAAR, GNS, GNB1, SFTPD, TMBIM1, IFITM2, OGN, MYO5A, CHMP7, CLN3, GLA, NKG7, SRGN, ARSK, TCIRG1, MFHAS1, USE1, RNF183, AP1G1, KPTN, ATP6V1E1, ANPEP, TMEM106B,
HLA-DOA, AP5S1, DNAJC13, RAB9A, NAPG, SNX6, GNAI1, EPDR1, GNB4, KICS2, PGAP6, CTSV, AP1M1, PRKCD, ATRAID, RAB12, GPC1, SLC15A4, OCA2, LGMN, ABCA5, CTSD, SLC46A3, MARCHF3, BACE1,
VAMP7, SNX1, GPC6, HPSE, TMEM9, ATP6V1H, NEU1, TCN2, VPS41, MAN2B1, KCNQ1, SYT7, GBA1LP, ANKRD27, ATP6V1A, RAB2A, PI4K2A, SPAM1, PLEKHM2, ASAH1, UBA52, SLC38A9, NAAA, ARL8A, VASN,
ANKFY1, FUCA1, VPS33A, RAMP2, CTSH, ABCB9, GM2A, OMD, SPNS1, ENPP1, GNPTG, ARL8B, CYBRD1, GRN, ITM2C, SERPINB13, KCNE1, MFSD8, HLA-DPA1, USP6, AP1S2, STXBP2, PSEN1, BGN, GNLY,
RAB38, PLA2G4E, ATP6V0C, AP3D1, RAB14, HLA-DQA1, GALNS, AGRN, GPR137B, NPC1, ABCD1, FYCO1, PRF1, UVRAG, WDR45B, AGA, TECPR1, WDR81, TOM1L1, USP4, CHMP3, SLC11A2, DAB2, ABCC10, RRAGC,
CTNS, CHMP1A, RPS6KC1, KCNE2, CXCR4, SLC15A3, IFITM1, HSPA8, SLC11A1, ACP2, HEXB, SGSH, ENPEP, CLCN4, GPC5, ATP13A2, GNA11, UNC93B1, MEAK7, SNCA, VCAN, SLC66A1, TINAGL1, SPG11, DNAJC5,
CYB561, CTSL, ARSA, NAPSA, SLC31A2, PPT1, SDC3, ELAPOR1, DRAM2, AP5B1, CHMP6, SLC26A11, CD74, MYO6, SLC29A3, HLA-DQB2, SLC48A1, RRAGA, HLA-DRA, LMBRD1, TPP1, STX7, HPS6, CFTR, CSF3R,
SPPL2B, ATP6V1B2, VPS4A, PDE1C, CTSK, PSEN2, VPS18, AP2M1, SLC38A7, ARSB, MAN2B2, LAMTOR2, DCN, TM4SF5, LAMTOR1, SCARB2, ATP6V0E1, TMEM150C, COL6A1, RRAGB, HSP90AA1, TFEB, VPS16, RNF19B, SZT2,
P2RX4, HLA-DOB, GDAP2, ANXA2, IFITM3, ATP6AP2, IRGM, SLC44A2, OSTM1, MARCHF8, NCAN, HCK, DPP4, SYT11, AP1S1, RAB9B, CLN5, FLCN, SNX2, SPAG9, RAB5C, CUBN, PCYOX1, WDR24, NEU4,
RNF152, NAGLU, FMOD, SLC2A13, ABCB6, TMEM175, STX17, AKR1B10, SEC13, CHMP1B, BCAN, GNB2, GLMP, ADA, TRIM23, PPT2, SLC2A8, PLEKHM1, TMEM63A, FLOT1, ANXA6, SNX14, LUM, HLA-DMB, ACAN,
CTSA, CPQ, ATP11C, ARSG, SRC, TMEM97, PIP4P1, TSC2, CHMP4A, SLC39A14, CLCN3, VPS11, HPS1, TMEM165, ATP6V1D, TMEM25, TLR3, CSPG5, CHMP2A, OCLN, TMEM192, CP, ATP6V1C1, GNAI3, USP5,
DRAM1, LRP2, APOB, SLC2A6, ITFG2, ATP6V1C2, SLC35F6, AP1S3, PLEKHF1, VAMP8, MINAR2, VMA21, BBC3, KLHL22, CSPG4, VPS33B, EGF, CLU, CTSZ, VPS39, DAGLB, MCOLN1, NEU2, GNAO1, VPS13A,
MFSD1, PLAAT3, CHMP2B, ATP6V0D1, IDUA, C9orf72, RNF13, GLB1, KERA, SPHK2, NPRL3, RNF167, ACP4, TPCN2, ATP6V0E2, RB1CC1, LAMP2, RMC1, GALC, AHNAK, RNASET2, LITAF, GRIN2B, PLD1, LAMTOR4,
STARD3, PIP4K2A, STARD3NL, VTI1B, MCOLN2, MARCHF1, ABCA2, HYAL2, GNAQ, HLA-DRB5, GGA3, NPC2, SLC37A3, LAMTOR3, CD34, GYG1, CEL, LAPTM5, CTSC, HEXA, SDC4, PLAAT1, MYO7A, GAA, HSPG2,
CYB561A3, GPC4, NPRL2, HLA-DRB4, FUCA2, RPTOR, AP3M1, NSF, TMEM79, HLA-DQA2, PLA2G15, PLD3, ZFYVE26, CLCN5, CD68, ATP6V1G1, SEH1L, GFAP, SLC30A2, ACE, CLCN7, PHIP, UBA1, AP3B1, VPS13C,
TPCN1, NEU3, GPC2, NCSTN
